Organism: Rattus norvegicus
Source: Gene Ontology annotations
Aspect: biological process
Evidence codes: IBA biological aspect of ancestor; ISO sequence orthology; ISS sequence or structural similarity

Genes annotated directly (4):
- Pola1 (DNA polymerase alpha 1, catalytic subunit): involved in, ISS; IBA; ISO
- Pole3 (DNA polymerase epsilon 3, accessory subunit): involved in, IBA
- Pole (DNA polymerase epsilon, catalytic subunit): involved in, IBA
- Pcna (proliferating cell nuclear antigen): involved in, IBA

GO term: leading strand elongation
The process in which an existing DNA strand is extended continuously in a 5' to 3' direction by activities including the addition of nucleotides to the 3' end of the strand, complementary to an existing template, as part of DNA replication. Leading strand elongation proceeds in the same direction as the replication fork.
Identifier: GO:0006272
Parent terms: is a DNA strand elongation involved in DNA replication
